# GO0001673 male germ cell nucleus

Organism: Homo sapiens
Source: miEAA, miRWalk GO mature

microRNAs (20):
- hsa-let-7d-5p
- hsa-let-7e-5p
- hsa-miR-1301-3p
- hsa-miR-138-5p
- hsa-miR-151a-3p
- hsa-miR-16-5p
- hsa-miR-192-5p
- hsa-miR-193b-3p
- hsa-miR-215-5p
- hsa-miR-24-3p
- hsa-miR-296-3p
- hsa-miR-31-5p
- hsa-miR-320a-3p
- hsa-miR-328-3p
- hsa-miR-331-3p
- hsa-miR-335-5p
- hsa-miR-339-5p
- hsa-miR-484
- hsa-miR-615-3p
- hsa-miR-7-5p
